ZNF473 (zinc finger protein 473)
Homo sapiens, ChEA3 tissue library, adipose

Content: genes co-expressed with the factor in samples of this tissue

Co-expressed genes (300):
TIGD6, TAF1A, TMT1B, PMS2P4, AC006486.9, PUS7, ACP4, SYN1, RP11-1074O12.1, GYPE, RPL5P22, RP11-162A23.5, XKR5, RP1-179P9.3, RPL37AP1, RHOQP2, KLF1, CTD-3148I10.9, H2BC7, ADIPOR1P2, RP11-349N19.2, AC104389.2, VPS26BP1, RBMS2P1, MTCO1P53,
HNRNPA3P3, MIOS, ZSCAN12, RP11-114M5.1, AC104389.1, OLA1P2, CTD-2647E9.1, ALKBH4, GYPB, SPATA22, CCDC83, CCDC28B, CDKN2D, HMGN2P46, RP11-545A16.3, FAAP24, ZNF696, ADGRG5, FEZF2, TYW2, ZNF830, SNX29P2, MVB12B, BORCS8-MEF2B, CTD-2349B8.1,
H2BC15, LCN15, YDJC, ZXDA, RP11-104C4.6, SP140L, LIPT1, PHLDB3, ZNF726, GLB1L, PVRIG, RP11-192H23.4, RNASEH2A, RP11-1070B7.3, ADAMTSL5, HBG1, S1PR4, WDR62, NDUFAF6, RP11-677N16.1, HBD, NPHP1, PAQR4, MSH5, PTPRCAP,
RCOR1, GTF2H1, ANKRD54, TOP6BL, TXNRD3, KIAA1549, NAF1, ARVCF, CPAP, TRIM58, DRAXIN, DCK, RNLS, DEDD2, SPRY3, MLLT3, ZNF169, RRP7A, LINS1, MRM2, H4C5, ARHGEF39, ZNF777, TFIP11, DNAAF1,
AREG, RPL30P14, AMACR, LRP8, A1BG, ZNF212, BTRC, TOP3A, GPAA1P2, PNO1, RP11-382A20.3, EEF2KMT, PTGER2, GMPR, PLAGL2, CLYBL, RTEL1, HCCS, LEO1, TZMP1, TXNL4A, SDE2, RFWD3, WDR73, TREM1,
PGM2L1, AC240274.1, USP28, H2AX, ATCAY, FAM221A, NANOG, AC093838.4, SLMAP, RTTN, DPH5, NPIPA8, PDCL, C15orf61, PHOSPHO1, MED11, PRELID3B, GRAMD4P3, TSPOAP1, SLC36A4, RHOXF2B, RETREG3, AAGAB, RPS6KC1, H2BC18,
PLGRKT, USP37, FBXO30, FKBP3, DHX57, TBC1D31, DCUN1D1, ELP4, NOG, SIRT3, CHAF1A, ZNF850, TVP23C, ATP4A, UTP11, ZC2HC1C, RNF20, ABAT, RP5-862P8.2, NEDD1, TMEM165, POC1B-GALNT4, PLEKHH3, AGPAT4, SLF2,
NBPF15, TRIM27, H3C10, NBPF26, TTR, MRPL22, KCND2, ADCK2, WDR70, KIAA1143, LGI2, ZNF717, RGS10, ZBTB43, REPS1, LYRM2, DIPK1B, BMAL1, GPSM2, RNF4, RHD, GNAI3, EIF2S2P4, JMJD6, PLA2G4E,
TAFAZZIN, PSME4, CLN8, TULP3, CSTF2T, NARS1, EXOSC8, SIRAL1, SLC35B1, TEKT4P2, WDR13, MKRN1, TRNAU1AP, ANAPC7, ATXN7L1, NOL10, RAB5A, ARID3B, SHARPIN, TATDN1, HSD3BP5, VPS9D1, DCUN1D5, PPP6R2, KLF12,
CERK, AKR1A1, PALM2AKAP2, COG8, DARS2, COX18, CWC22, MRTO4, MLH1, ARFIP2, DNAJA4, BLZF1, DCAF12, TMEM87A, TRUB1, UBXN2A, RANGRF, TMEM237, MLLT11, PTGES2, DNAJC17, WDR37, CCDC117, SNCA, RPIA,
GRPEL2, FLVCR1, GFER, MFHAS1, LSM7, ZNF557, SMG1P4, LINC01347, PSMD10, AAR2, NOMO3, POLE3, UBXN7, XPR1, APBB1, DHX29, WDR41, PLRG1, CDH12, GMIP, GSR, UXS1, RP11-611O2.3, TMED2, XPNPEP2,
B9D2, CDR2, CARF, GCDH, RFTN2, ATP10D, EVA1B, ST3GAL3, PPHLN1, NUP133, GPHN, FAM117A, YIPF4, JAM3, FKBP11, SIKE1, IPO11, CKAP2, DHX58, CMAS, NBPF3, CCDC200, RAB11FIP4, SEC24A, TNFSF14
